# GDP catabolic process

Organism: Gallus gallus
Source: Gene Ontology annotations
Aspect: biological process
Evidence codes: IEA electronic annotation

The chemical reactions and pathways resulting in the breakdown of GDP, guanosine 5'-diphosphate.

Genes annotated directly (1):
- ENTPD4 (ectonucleoside triphosphate diphosphohydrolase 4): involved in, IEA

Identifier: GO:0046712
Synonyms: GDP breakdown; GDP catabolism; GDP degradation
Parent terms: is a purine ribonucleotide catabolic process; is a purine ribonucleoside diphosphate catabolic process; is a GDP metabolic process
